# central nervous system projection neuron axonogenesis (GO:0021952)

Organism: Rattus norvegicus
Source: miEAA, GO Annotations indirect mature

microRNAs (2):
- rno-miR-290
- rno-miR-34a-3p
